Organism: Dictyostelium discoideum
Source: Gene Ontology annotations
Aspect: molecular function
Evidence codes: IDA direct assay

Genes annotated directly (1):
- p80 (endosomal membrane protein): enables, IDA PMID:36017702

GO term: transmembrane transporter binding
Binding to a transmembrane transporter, a protein or protein complex that enables the transfer of a substance, usually a specific substance or a group of related substances, from one side of a membrane to the other.
Identifier: GO:0044325
Parent terms: is a protein binding
